microRNA set: positive regulation of leukocyte adhesion to vascular endothelial cell
Species: Homo sapiens
Database: miEAA, miRPathDB GO Biological process mature

microRNAs (11):
- hsa-miR-146a-5p
- hsa-miR-146b-5p
- hsa-miR-155-5p
- hsa-miR-200b-3p
- hsa-miR-200c-3p
- hsa-miR-21-5p
- hsa-miR-221-3p
- hsa-miR-222-3p
- hsa-miR-3175
- hsa-miR-320c
- hsa-miR-92a-2-5p
